Organism: Aspergillus nidulans FGSC A4
Source: Gene Ontology annotations
Aspect: biological process
Evidence codes: IEA electronic annotation

Genes annotated directly (1):
- atm1 (ATP-binding cassette Fe/S cluster precursor transporter atm1): involved in, IEA

GO term: iron-sulfur cluster export from the mitochondrion
The directed movement of iron sulfur clusters from inside the mitochondrion into the cytosol by crossing the inner mitochondrial membrane.
Identifier: GO:0140466
Parent terms: is a iron-sulfur cluster transmembrane transport
